response to misfolded protein
Arabidopsis thaliana, Gene Ontology annotations

Any process that results in a change in state or activity of a cell or an organism (in terms of movement, secretion, enzyme production, gene expression, etc.) as a result of a misfolded protein stimulus.

Identifier: GO:0051788
Parent terms: is a response to topologically incorrect protein
Child terms with annotated genes: cellular response to misfolded protein (6)
Aspect: biological process
Evidence codes: IMP mutant phenotype

Genes annotated directly (3):
- RPT2a (regulatory particle AAA-ATPase 2A): acts upstream of or within, IMP PMID:17971041
- RPN12a (regulatory particle non-ATPase 12A): acts upstream of or within, IMP PMID:17971041
- RPN10 (regulatory particle non-ATPase 10): acts upstream of or within, IMP PMID:17971041

Further genes annotated to more specific terms (6):
AT3G57340, AT5G49060, CHIP, BAG1, AT5G05750, AT1G26800
